Disease: retinitis pigmentosa 17
Species: Rattus norvegicus
Database: Rat Genome Database disease ontology annotations
Description: A retinitis pigmentosa characterized by relatively mild disease, with decreased visual acuity, visual field constriction, nyctalopia, and slow progression that has material basis in duplication or triplication in the chromosome 17q22-q23 region that results in disruption of topologically associated domains (TADs) and increased retinal expression of GDPD1.
Identifier: DOID:0110404
Synonyms: CA4-RELATED CONDITION; RP17
Parent terms: is a autosomal dominant disease; is a retinitis pigmentosa
Evidence codes: ISO sequence orthology

Genes annotated directly (1):
- Ca4 (carbonic anhydrase 4): ISO from ClinVar PMID:15090652
